Disease: Autosomal recessive cerebellar ataxia-epilepsy-intellectual disability syndrome due to TUD deficiency
Species: Homo sapiens
Database: Orphanet rare diseases and associated genes
Description: A rare hereditary ataxia characterized by an early onset symptomatic generalized epilepsy, progressive cerebellar ataxia resulting in significant difficulties to walk or wheelchair dependency, and intellectual disability.
Identifier: ORPHA:404493
Parent terms: is a Autosomal recessive cerebellar ataxia-epilepsy-intellectual disability syndrome

Associated genes (1):
- TDP2 (tyrosyl-DNA phosphodiesterase 2): disease-causing germline mutation(s), PMID:24658003
